cytoskeletal regulatory protein binding
Homo sapiens, Gene Ontology annotations

Binding to a protein involved in modulating the reorganization of the cytoskeleton.

Identifier: GO:0005519
Parent terms: is a cytoskeletal protein binding
Aspect: molecular function
Evidence codes: IEA electronic annotation; TAS traceable author statement

Genes annotated directly (2):
- CDC42EP3 (CDC42 effector protein 3): enables, TAS PMID:11035016
- KRT17 (keratin 17): enables, IEA
